ubiquinone binding
Schizosaccharomyces pombe, Gene Ontology annotations

Binding to ubiquinone, a quinone derivative with a tail of isoprene units.

Identifier: GO:0048039
Synonyms: coenzyme Q binding
Parent terms: is a quinone binding
Aspect: molecular function
Evidence codes: IBA biological aspect of ancestor; IDA direct assay; IEA electronic annotation; ISS sequence or structural similarity

Genes annotated directly (2):
- tim18 (TIM22 inner membrane protein import complex and succinate dehydrogenase (SDH) anchor subunit Tim18): enables, ISS; IBA
- coq10 (ubiquinone-binding protein Coq10): enables, IDA PMID:19120452; IDA PMID:24870957; IEA
